Phenotype: chemical compound accumulation: abnormal (phosphoinositide)
Species: Candida albicans SC5314
Database: Candida Genome Database phenotype annotations
Parent terms: is a chemical compound accumulation: abnormal

Genes whose perturbation gives this phenotype (1):
- INP51 (phosphoinositide 5-phosphatase): null, homozygous diploid, classical genetics PMID:18957583
